TG(14:0/18:4(6Z,9Z,12Z,15Z)/22:5(7Z,10Z,13Z,16Z,19Z))
Homo sapiens, Harmonizome dataset HMDB Metabolites of Enzymes

Link: http://www.hmdb.ca/metabolites/HMDB42808
Set type: metabolite
Association: protein-metabolite associations by manual literature curation
Measurement: association by literature curation

Genes (34):
APOA1 APOA4 APOA5 APOB APOC3 APOE CD36 CEL CES1 CETP CPT1A CPT1B CPT2 DGAT1 DGAT2 LIPA LIPC LIPE LIPF LIPG LPL MGLL MOGAT1 MOGAT2 MOGAT3
MTTP P4HB PLB1 PNLIP PNLIPRP1 PNLIPRP2 PNPLA3 PNPLA4 SLC27A1
